Organism: Homo sapiens
Source: Enrichr library ENCODE Histone Modifications 2015
Set type: genes marked by a histone modification in a cell type, from ChIP-seq
Resource: http://genome.ucsc.edu/ENCODE/downloads.html

Genes (190):
ZNF75A, ZNF572, ZNF829, PCDHA2, SLC25A2, ZFP37, ST20-AS1, SNORD115-3, PCDHGA1, PCDHB19P, TMED1, CTBP1, MIR3689E, PCDHB15, TTYH1, SNORD12, CALN1, ZNF663P, ZNF594, ROCK1P1, MIR3689C, INSL4, MMEL1, OR4D5, ZNF610,
ZNF71, ZNF568, ZNF586, MIR3177, SNORD116-3, RNF130, ST20, SNORD116-8, SNORD116-9, ZFP2, ZNF300, LOC387647, PCDHGA10, CCDC166, SLC45A2, LOC401320, LOC644554, MIR504, ZNF835, MIR663B, ZNF708, ZNF506, ZSCAN12P1, LOC100128398, CDC27,
MIR663A, LINC00304, PCDHGB8P, ZNF440, OR4K17, SNX16, IL36B, MIR3689A, SNORD116-7, SNORD116-1, ZFP30, SOX30, SNORD116-10, PCDHGA7, HSPA2, ZNF117, UBE2QL1, TEX22, SNORD116-6, ZNF564, MIR4273, PCDHGA12, PCDHGA8, TIGD7, PRSS38,
KDM3A, ZNF12, LOC389458, ZNF154, PSCA, LOC100130950, PCDHB18P, LINC00273, SNORD12B, PCDHB14, LOC284801, ZNF354C, MIR3648-1, LOC100128252, ZNF627, SNORD12C, ZNF583, LOC100507433, LOC100505964, MIR3689D1, SERPINA12, SNORD116-11, ATG4B, ANKRD30BL, LOC100526771,
ZNF75D, DERL2, ZNF195, SNORA65, PCDHGB2, ZNF879, SNX32, ZNF180, THAP4, OR2T1, ZNF302, YPEL3, MIR3687, SNORD116-5, PRKAR1B, ZNF181, NOS3, PCDHGA5, ZNF606, ZNF404, LOC100506321, ST20-MTHFS, ZNF454, PCDHA3, LOC100190940,
ZNF776, CADPS, TAF7, ZNF514, LOC100506730, LOC284440, PCDHGA6, RANBP17, LOC284408, SUB1, ZNF571, ZNF134, ZNF667, PCDHGA2, ZNF8, DDX19B, PCDHGB5, ZNF766, ZNF432, ARHGAP39, DNAAF5, CMA1, FN3K, ZNF300P1, LOC401074,
RP9P, ACY3, CD7, PCDHGA11, PCDHGA4, MIR3689F, MIR4457, PCDHGB7, PCDHGB4, ZNF772, ZNF24, CTBP1-DT, ZNF600, MIR3916, EDF1, PCDHGA9, FCMR, ZNF397, SNORD115-2, MIR3689B, THEM4, MLLT10P1, ZNF510, PCDHA1, OR10H3,
ZNF544, PCDHGB6, MIS12, ZNF540, PCDHGB3, SNORD116-2, ZNF669, LEP, MIR3689D2, MIR3620, ZNF599, TUG1, ZNF473CR, SNORD116-4, ZNF274

Set: H3K9me3 MCF-7 hg19
